Neuropathy hereditary motor and sensory LOM type
Homo sapiens, Enrichr library Rare Diseases AutoRIF Gene Lists

Set type: genes associated with a disease
Resource: https://amp.pharm.mssm.edu/geneshot/

Genes (21):
HK1, EGR2, RABAC1, COIL, DPT, PTEN, NDRG1, ROCK1, OLIG2, RHO, TAT, EEA1, MYC, ERG, THTPA, SH3TC2, RAB4A, EGR1, BAD, LDLR, MYLIP
